Organism: Canis lupus familiaris
Source: Gene Ontology annotations
Aspect: molecular function
Evidence codes: IEA electronic annotation

Genes annotated directly (1):
- CYP2D6: enables, IEA

GO term: anandamide 11,12 epoxidase activity
Catalysis of the reaction: N-(5Z,8Z,11Z,14Z-eicosatetraenoyl)-ethanolamine + O2 + reduced [NADPH--hemoprotein reductase] = H+ + H2O + N-(11,12-epoxy-5Z,8Z,14Z-eicosatrienoyl)-ethanolamine + oxidized [NADPH--hemoprotein reductase].
Identifier: GO:0062188
Parent terms: is a anandamide epoxidase activity
